Structure: epithelium of urogenital sinus
Species: Mus musculus
Database: Alliance of Genome Resources curated wild-type expression
Description: The epithelium of urogenital sinus (eugs) is the epithelium lining the lumen, marked by Cdh1 (E-cadherin), Osr1 and Shh. Derived from cloacal endoderm. Subdivided into urothelium of primitive bladder (cranial/anterior), epithelium of primitive bladder-caudal urogenital sinus transition zone and caudal urogenital sinus epithelium (caudal/posterior).
Identifier: EMAPA:31509
Parent terms: is a urinary system epithelium; is a genitourinary system epithelium; part of urogenital sinus
Child terms with annotated genes: urothelium of primitive bladder (69); caudal urogenital sinus epithelium (2)
Aspect: anatomical structure

Genes expressed here (40):
- Akt1 (Akt serine/threonine kinase 1): (TS25, immunohistochemistry) PMID:21624358; (TS26, immunohistochemistry) PMID:21624358
- Aldh1a1 (aldehyde dehydrogenase family 1, subfamily A1): (TS23, RNA in situ) PMID:18393306
- Ar (androgen receptor): (TS25, immunohistochemistry) PMID:11735006; (TS25, northern) PMID:8119140
- Axin2 (axin 2): (TS24, RT-PCR) PMID:22960283
- Bcl2 (B cell leukemia/lymphoma 2): (TS26, immunohistochemistry) PMID:21624358
- Cdh1 (cadherin 1): (TS25, immunohistochemistry) PMID:25446526; (TS22, immunohistochemistry) PMID:25446526; 7 more
- Chrm3 (cholinergic receptor, muscarinic 3, cardiac): (TS21, immunohistochemistry) PMID:22077972
- Dag1 (dystroglycan 1): (TS21, RNA in situ) PMID:7790379
- Dgkq (diacylglycerol kinase, theta): (TS22, immunohistochemistry) PMID:24079595
- Dnmt1 (DNA methyltransferase 1): (TS25, immunohistochemistry) PMID:25446526
- Efnb2 (ephrin B2): (TS22, RNA in situ) PMID:41398470
- Fgfr2 (fibroblast growth factor receptor 2): (TS22, RNA in situ) PMID:7655084; (TS24, RNA in situ) PMID:7655084
- Gdf6 (growth differentiation factor 6): (TS19, RNA in situ) PMID:32737436
- Hhip (Hedgehog-interacting protein): (TS24, RNA in situ) PMID:15013801
- Hoxa13 (homeobox A13): (TS24, RT-PCR) PMID:10210434
- Hoxd13 (homeobox D13): (TS23, RNA in situ) PMID:7490883
- Id1 (inhibitor of DNA binding 1, HLH protein): (TS20, RNA in situ) PMID:7637581
- Igfbp6 (insulin-like growth factor binding protein 6): (TS24, immunohistochemistry) PMID:15906375
- Krt14 (keratin 14): (TS23, immunohistochemistry) PMID:23396188; (TS24, immunohistochemistry) PMID:23396188; 1 more
- Krt5 (keratin 5): (TS21, immunohistochemistry) PMID:23620512; (TS23, immunohistochemistry); 1 more
- Krt8 (keratin 8): (TS23, immunohistochemistry) PMID:23620512; (TS21, immunohistochemistry) PMID:23620512
- Lgr5 (leucine rich repeat containing G protein coupled receptor 5): (TS26, RNA in situ) PMID:36070687; (TS23, RNA in situ) PMID:36070687
- Lrrc32 (leucine rich repeat containing 32): (TS22, RNA in situ) PMID:8840187
- Mki67 (antigen identified by monoclonal antibody Ki 67): (TS25, immunohistochemistry) PMID:21624358
- Myc (Myc proto-oncogene, bHLH transcription factor): (TS25, northern) PMID:8119140
- Nkx3-1 (NK3 homeobox 1): (TS22, RNA in situ) PMID:9142502
- Notch1 (notch 1): (TS26, immunohistochemistry) PMID:21624358; (TS25, immunohistochemistry) PMID:21624358
- Parp9 (poly (ADP-ribose) polymerase family, member 9): (TS22, RNA in situ) PMID:18069692
- Plat (plasminogen activator, tissue): (TS25, northern) PMID:8119140
- Plau (plasminogen activator, urokinase): (TS25, northern) PMID:8119140
- Psca (prostate stem cell antigen): (TS22, RNA in situ) PMID:11238029
- Ptch1 (patched 1): (TS24, RNA in situ) PMID:15013801
- Pten (phosphatase and tensin homolog): (TS26, immunohistochemistry) PMID:21624358
- Sfrp2 (secreted frizzled-related protein 2): (TS24, immunohistochemistry) PMID:16378759; (TS24, RNA in situ) PMID:16378759
- Shh (sonic hedgehog signaling molecule): (TS24, RT-PCR) PMID:10210434; (TS22, RNA in situ) PMID:12074550; 2 more
- Sox9 (SRY (sex determining region Y)-box 9): (TS23, immunohistochemistry) PMID:31669249; (TS26, immunohistochemistry) PMID:31669249
- Tgfb1 (transforming growth factor, beta 1): (TS25, northern) PMID:8119140
- Tgfb2 (transforming growth factor, beta 2): (TS25, northern) PMID:8119140
- Tgfb3 (transforming growth factor, beta 3): (TS25, northern) PMID:8119140
- Trp63 (transformation related protein 63): (TS23, immunohistochemistry) PMID:23620512; (TS23, immunohistochemistry); 7 more

Further genes annotated to more specific terms (61):
Ide, Rarb, Upk3a, Robo2, Wnt7a, Foxk1, Rhoa, Entpd5, Vldlr, Mir202, Fzd4, Prickle2, Sema5a, Etv4, Meiob, Col3a1, Mdk, Mir674, 9230110F11Rik, Foxa1, Hoxb13, Cyp51, Ascl1, Prrx1, Mir137,
Mir709, Ppp1r12a, Zim1, Klf4, Gfra1, Meis1, Hoxa10, Msx2, Dsg2, Gata2, Wnt7b, Fgf10, Peg3, Atp5mc1, Mtap, Wnt4, Gopc, Mir503, Lgals3, Igfbp7, Uchl1, Cd2ap, Ets1, Nr3c1, Ints10,
Rarg, Dsc3, Lef1, Gata3, Ctnnb1, Ret, Aldh1a2, Ddt, Elk3, Ttr, Igdcc3
